# positive regulation of actin filament depolymerization

Organism: Homo sapiens
Source: Gene Ontology annotations
Aspect: biological process
Evidence codes: IDA direct assay; IEA electronic annotation; IMP mutant phenotype; ISS sequence or structural similarity

Any process that activates or increases the frequency, rate or extent of actin depolymerization.

Genes annotated directly (7):
- CFL1 (cofilin 1): involved in, IEA
- CFL2 (cofilin 2): involved in, IMP PMID:17160903
- F2RL1 (F2R like trypsin receptor 1): involved in, IDA PMID:17500066
- PDXP (pyridoxal phosphatase): involved in, IMP PMID:15580268
- PLEK (pleckstrin): involved in, IDA PMID:10497244; IEA
- SEMA5A (semaphorin 5A): involved in, ISS
- VIL1 (villin 1): involved in, IMP PMID:15272027

Further genes annotated to more specific terms (5):
- ACTN2 (actinin alpha 2)
- CARMIL1 (capping protein regulator and myosin 1 linker 1)
- CARMIL2 (capping protein regulator and myosin 1 linker 2)
- CRACD (capping protein inhibiting regulator of actin dynamics)
- WASHC2C (WASH complex subunit 2C)

Identifier: GO:0030836
Synonyms: actin filament destabilization; positive regulation of actin depolymerization; up regulation of actin filament depolymerization; up-regulation of actin filament depolymerization; upregulation of actin filament depolymerization
Parent terms: is a regulation of actin filament depolymerization; is a positive regulation of cytoskeleton organization; is a positive regulation of protein depolymerization; is a positive regulation of supramolecular fiber organization
Regulates: positively regulates actin filament depolymerization
Child terms with annotated genes: actin filament uncapping (2); negative regulation of barbed-end actin filament capping (4)
